Organism: Homo sapiens
Source: Harmonizome dataset Roadmap Epigenomics Histone Modification Site Profiles (part 1 of 2)
Set type: histone modification site profile
Association: gene-histone modification site profile associations by modification of histone near gene in cell or tissue
Measurement: histone DNA-binding by ChIP-seq

Genes (4263):
PITX1 MAPK8IP1 NAT9 ZNF682 WT1 MSH6 DPH6 CHTF18 ARL6IP1 TNFRSF11B ZNF174 ZNF415 SMIM5 ACSL1 COP1 ZNF620 STBD1 FOXA3 IRGQ GAD2 VWA5A TTLL7 POU3F1 POR SNORA24
IRS4 PPARG REEP4 CHMP4C RHNO1 GOLGA7B PAF1 ZNF543 COPS8 LOC285626 PCED1A FBH1 BZW2 COPG2 RAI14 NCAPG2 XRCC6 DDX11 POU2AF1 BBS4 ALDH3B1 LIG1 GCSH SLC25A48 PMAIP1
ABCG2 EIF4ENIF1 STXBP4 ZNF530 PEX5 PCSK7 DYNLT2 RIIAD1 KCNJ12 N4BP2L1 HBEGF MTPN FBN2 ATAD2B ZNF808 DTX3 ZNF845 FGD3 CLCC1 ABCC8 NAA60 NPAS3 NSL1 ZNF45 QPCT
UQCC4 EIF2B1 ABCA2 BRPF1 PLAAT1 SMIM43 ZNF816-ZNF321P PBX4 PRPF38B SLC12A9 LOC375196 ZBTB8B TMEM50B PLD5 ADCK1 SAXO6 TXLNB IKZF1 KCNJ4 FOXJ3 PAQR3 NIN C6orf52 FCRL2 RBM8A
HSPA14 TEF TGM2 RNGTT LIN7C CD274 UBFD1 VPS26C KCNE4 ABCB10 DBI CD46 ZNF525 DMAC1 PIP5KL1 IGFBPL1 DZANK1 CENPBD1P TP53I13 SOX9 WWC2 USO1 NCF4 SYVN1 PSMB1
LOC284798 COL1A2 SPINK2 SNORA4 CASP3 CHURC1 RDH10 ZNF223 DOCK3 FGFR1OP2 NGDN ZNF804B LOC285847 CDADC1 XKR4 AQP5 ZPR1 MYO9A POLDIP2 GALNT17 LOC100506207 POLD1 KIAA1217 BCDIN3D RNU4ATAC
FAM78B ZDHHC6 REEP2 SNRPA1 CNTNAP2 FAF1 INVS MRE11 SIGLEC1 MPZL2 PITRM1 ANOS1 PSME3IP1 GATA6 MALL RNF217-AS1 ZNF628 SRXN1 CPNE5 H2AC25 MRPL4 RWDD2A PDE5A ZNF611 BOLA1
RGS5 SIGLEC7 LIMA1 TTK MRPS17 TMEM134 ICOSLG TEX9 ZNF875 GFOD3P TNFRSF13C FSBP ATP6V0C ZNF385B MRPL58 ALDH1B1 USP36 EFCAB10 ERN1 WNK1 LGI2 DNM3 MIR320C1 SMYD5 ITGB3BP
KANK3 EMSY FAM8A1 SHISA8 CLEC2L MLF1 HAGH SNTA1 C4BPA ZNF236 UPB1 PLEKHG2 BMAL2 AFAP1 HGSNAT NUDT21 EVX2 YJU2 RFXAP SNORD50B TPI1P2 GMPR2 SLC10A7 ANK1 VAT1
ZNF436 KCND1 POT1 MIR3142 ASXL3 KNDC1 SLC25A32 METAP2 MSH3 C8G PLAGL1 PCNP KHNYN TFAM CYP24A1 POP4 SLC36A4 DACH2 MIR3131 HSD17B7 GANAB BLOC1S2 NUDT5 DIAPH3 ZNF597
LATS1 PCDH17 BRCA1 ADARB2 SLF2 RAB25 AMZ2P1 RILP CCDC160 ZDHHC16 CPA1 MICAL1 HARS1 ARNT PACSIN1 ATP6V0D1 ATP5PD MTHFS PSMD11 PTPN23 MTHFD2L SLC43A2 QNG1 CD2BP2 MAPK4
CCDC15 MRPL48 RNFT1 CFAP300 TTC1 WDSUB1 BAALC APOBEC3G C1orf174 RSPO1 KLHL22 MAP1A ZBED4 MT3 CYP2U1 LIX1L SYNJ2BP-COX16 TMEM256 EGFEM1P MIR9-2 PODXL SNRPE AIF1L SRPRA GK
FHIP2B CCND1 POU3F3 KIF3B STRIP1 TEX10 TRIM23 TBC1D22B CEP76 PEX19 LSR LRRK2 RBBP5 MAPK1IP1L DDX24 CAMTA2 PEBP4 DYNLT5 ZDHHC24 CNTLN ALKBH8 CALR3 CNN3 SLPI INTS12
ZNF653 EDA OGFOD2 SLFN13 ASH2L DOC2GP SLAIN1 ANXA13 RITA1 SNORD27 AGPAT5 KIAA1328 MXRA8 ZNF438 SNORD46 TNFRSF10B PTBP3 LOC440461 DCTN5 SENP2 USP43 ZNF763 LRRC27 LOC100505715 SLC46A2
C1orf53 NUP210 TBCC LYPD3 IKZF4 AXIN1 HAX1 PLAU DUSP14 SNORA40 NUSAP1 BOD1L1 FTCDNL1 FUNDC1 BSG ENTPD7 TEN1 CHCHD6 PACS1 ZMPSTE24 C2CD4A SLC6A17 LOC100192426 RPP30 EGR3
FBLL1 FBXO21 BST1 IBTK ZNF804A C4orf46 SLIT1 DPYSL4 VAMP4 UBL5 PIK3R5 PRXL2A MGP SLC25A21 TBC1D16 L3MBTL4 ADAM8 ARHGEF18 WDR4 LPAR2 DDX55 AGER APLNR CCT4 CCDC59
SOX2 KBTBD8 STPG2 WDFY3-AS2 FANCE SCUBE2 CBX2 VPS9D1 WNT3 SHISA5 UCP1 SNORA27 ACTR2 NOL4 AP3S1 PRDM2 RBP4 CHRNA5 UNC5C ALG3 CCDC169 EPDR1 ZNF114 INTS14 ZNF142
TMEM132C MDGA1 CCL15 SNORD87 TMEM266 LYSET BCKDHB CPA6 LCMT2 ZNF850 FLYWCH1 ASAP1 SV2B GTPBP4 DYNLT4 BTBD2 NDUFA6 ENO4 CLGN DYDC1 CEP350 RAD1 PFKP SEMA3C CIAO2A
SLC13A2 VPS53 MS4A8 ERLEC1 DMWD IL17REL SANBR RBM15 PDX1 ZNF491 LOC100131564 CYP1B1 SMNDC1 UGT1A6 MRPL49 ZMAT5 COMMD4 C2orf15 MT1X SIRT5 HCN1 VAT1L MEG3 BEND6 IQUB
ADGRG6 THAP10 ZNF14 OSTCP1 SCUBE3 ROBO3 LINC00324 FLJ45513 SNORD139 SPAG8 CR2 TRAPPC8 MAPK8IP2 PILRB CCDC184 HSPB6 TXN2 PDE7A RHBDL2 SMIM10L2A TTC4 TWSG1 ADSS1 ZNF44 IGSF8
PHF21B SHISA2 FAM20A TMEM167B MCOLN3 CFAP263 SRSF12 COBLL1 MBTPS1 ZNF701 CSNK1G2 UBTD2 TRPC1 GATA4 GALNT15 PHYKPL MCIDAS RGS17 PLEKHA7 NCAPH FZD1 SLC13A5 WSB1 VAC14 TTC27
MT1DP RPL4 CACNG4 SHMT1 ZNF135 CTPS2 CETN3 VGLL4 DYNC2I2 TENT5A SMIM13 EFHD1 ME1 MIR4726 FLVCR1 MAPKAP1 PACRG MAP1S PNO1 PAOX OXSM ZNF584 RAN CD244 GJB6
CCNE1 SNORD117 TNNC1 FAXC FRS3 SHC4 PLA2G2E RPAIN DPYSL5 SLC30A2 ERLIN1 BLZF1 EGFLAM PSMA1 CACNG6 SELENOK MIR3153 USP20 LOC646626 SIX6 LOC339529 TRIM59 UBE2E2 POLR2I MYCBP2
SLC7A2 KLRG2 ENOX1 ST6GALNAC2 EPHX3 AP3M1 PIAS2 NUBPL MYBPHL SLC4A8 MAD2L2 BAZ1B CFAP20DC CHAMP1 MIR4657 DYDC2 DNAH10 ZNF134 UBAC2-AS1 ZBED11 APAF1 LRIG3 PTRHD1 MED6 HP1BP3
VEZT PRICKLE3 GP2 ISM1 ZNF697 STEAP1B LRRC41 TCP11 MIR31HG MSX1 OXNAD1 LIMS2 USE1 HIGD2B ALYREF RBFA HS6ST3 FAF2 GPC2 MIR4453HG RTTN CDK2 TLR3 RASA2 BCO2
CPE DTNB BBS1 BTBD6 GINS4 MOAP1 DGKK TXNL4B RAD9A ICA1L TUG1 SAMD12 PPID CENPO NCCRP1 DHRS4L1 WNT7B UFL1 SERPINA10 CACNA2D1 LOC100506023 NKAIN1 DBT TUBGCP2 BCKDK
ANAPC11 NLRP14 UNQ6494 ZNF579 TBK1 RETREG1 HERC5 CCDC121 ZFP69B FKBP5 POC1A ACP1 SH2B3 CBLC MINDY4 CLPSL2 GUSBP5 ATG9A MIB1 THNSL2 NHEJ1 APOA1 POMC CASP8 ZNF470
BATF3 KCNIP4 HMGN2 LRRC26 ATG14 MIR365A MARCHF5 RAB3IP MRI1 TTC39A LOC730101 PDCL3 MCRIP1 LY6E-DT BBS7 MASP1 RARG HTR1B PIGN CLDN19 BAD XPO1 PLEKHH2 NKIRAS1 MIR4738
ZNF420 AP4E1 OGDH FAHD1 SLIT2 EPHB6 ST3GAL3 SGSH ROMO1 CADM4 MRPL1 NXF1 C5orf22 CCDC7 CRIPT FCHSD1 IL12A OGA IL1RAP UEVLD CCL14 DGKZ CEP83 ALS2 LMBRD2
ZNF592 DDX49 AP2A1 GNA13 KLHL2 SLC2A4 DPF1 GNB4 ZNF514 TRAPPC13 RAC3 SOD3 TSACC SLC35H1 SNORA11B MGAT4A SH2D5 DCUN1D1 LVRN GLDC HAUS2 SELENOI NPM2 GEMIN8 RRN3P2
ELAPOR2 ALMS1 VSTM5 DRAXIN WNT7A PNKP AUTS2 LRSAM1 SLC16A2 GSG1L PTPN13 SFXN2 RIMKLA ECHS1 CYRIB SON CLMP GATC SPG11 DYNLRB2 TOPORS CD14 ICE2 FNBP1 MAP3K9
P3H3 ARPC1B SLC44A1 MAP4 CENPE AFG3L1P RHBDD2 ZBTB45 HJV DKFZP434J0226 RNASEH1 TRAPPC1 MAP7D2 AUH ATG4D CBR3 TUT4 CENPU TCF24 GUCY2D CHD5 ZNF668 PRKAG1 CKMT2 ZNF234
MAPK12 FAM149A ICAM5 MTA3 CDC25C IQCH IL1R2 TCERG1L INTS8 TOGARAM2 BBOF1 ANKRD49 C3orf18 TEKT2 H2BC10 SCARNA4 CCDC85B PHAF1 VAPA LOC100507462 APH1B DTD2 BKGD SUPV3L1 KCTD2
EML1 FAM91A1 UTP15 SLC31A1 SACK1A SEMA3B KBTBD11 GIT1 NUDT9 AGBL4 FAM81A ZNF140 AHI1 SLC35E4 BICC1 TPD52 CHN1 DOK7 MKS1 H4C1 ETV5 LINC00482 ZNF468 C1orf159 IFNGR1
NUDT17 HDAC3 G0S2 STRADA MAPK8IP3 TJP2 PUS10 TRIM44 IFI27L2 LOC284080 S100A9 SLFN11 ZNF443 AIMP2 SNORD58A SDE2 DNAJB14 PXMP4 DNAJB9 PPAT SLC25A40 KBTBD3 C16orf46 SLC25A12 SLC66A1
ADAMTS10 IER3 BAALC-AS2 TOGARAM1 SLC38A3 GPALPP1 USP32 TM9SF2 SNORD48 PCGF6 HSCB METTL2A DPY19L2P4 RNF169 NAGK SLC6A20 CHGB DPY19L2 SERHL2 MRPS27 RTF1 CCDC122 HDIP1 GPR12 RTKN2
CAPN13 ASGR2 GEN1 OTUD6B VWA2 IDS ARSJ ISCU SORCS3 INTS15 ZNF215 KLHDC7A SSH3 LOC285000 BRD3OS RBM26 SOCS4 ASB8 SPIRE1 LSM1 LMAN1 SSUH2 REM1 ZFP82 SUCLG1
MIR320A CAP1 NANP EFCAB12 PTRH2 ING1 RNPC3 ZFPM2 PRXL2C HNRNPA1L2 TGIF2-RAB5IF NEIL2 PRR16 PGAP2 ZBTB49 SLC26A6 SHPK SSR4 MCMDC2 SEPSECS POP7 PAIP2 SNORD83A CITED1 SPON2
TACO1 EXO1 MIR589 DNAAF3 SLC25A39 TMEM53 INTS13 C4BPB RNU11 CA2 SNPH LOC100130880 FNTB ZNF26 CDH24 PTBP2 ACAD8 TXNRD1 ATP10D PLK1 LAMA4 MRPS18C ELMOD1 SLC10A2 CNIH1
SNHG8 SLC30A7 GPC3 CYP46A1 RHEBL1 CCDC43 ZNF846 ZNF546 GAS1 GARS1 MET SYT9 TSNAX-DISC1 DNAJA4 TTLL9 CCDC185 FGF18 MIS18A TRIM71 EBPL MAN2C1 SLC35F1 DGAT2 RABGAP1L DKK1
GAB2 FBLN7 SKOR1 IFT88 ANTKMT SMARCE1 ZNF284 AHCY PTPRH ETNK1 PNPLA4 IFI27L1 USP28 RPP25 RELL1 PFKM DEDD ZNF843 NT5M KLHL27 ANKRD28 CRIP2 NALF2 ALDH5A1 MDFI
TIAM1 SYT17 YAF2 FANCI SYN2 ZNF702P IFT54 RNF144A STK32A RNF34 PPM1E GYG1 EIF3K PIM2 PER3 MME LRRN4CL TMUB2 LINC00265 FKBP15 BMS1 ZNF497 TLL2 ADGRA1 SEMA4F
LRRC57 FBXO22 TMEM177 ISOC2 SRBD1 EPHA4 TBCB LOC728392 TMX2-CTNND1 SNORD12B SFXN3 CCDC163 NACAD GCH1 SLC24A3 CAV2 SH3KBP1 TMEM234 TMEM237 DTWD1 SC5D FBXO5 TRMT2A TMEM120B SLC9A2
DDIT3 KIAA0825 GET1 COA5 UQCRH SPIDR EMC3 CHCHD5 TMEM267 ZNF789 LOC646999 AGBL5 IRX3 MARCKS VSNL1 AMBRA1 ZBED8L ZNF70 ARMC12 WIF1 ZNF222 ATP2A3 DPH3 RRM2 ZNF256
PHTF1 EFNA2 NUDT2 ARSD DCLRE1A HACD3 LINC02716 TAF6L CTNNAL1 SEZ6L TAF1B ITFG2 LOC100268168 PLA2G3 LOC285629 ZC3HC1 PRMT9 PAPSS1 GMPR PLAC9 PTDSS1 FHAD1 HABP4 VASH2 RPUSD1
KDELR3 HS3ST3B1 METTL22 IKBKG POLE3 SUB1 EBF4 METAP1D TMEM45A PARP15 PPP1R7 TMEM250 ZNF623 ALKBH6 UBE4B CH25H ATP8B1 TMSB15A FERMT3 GLYATL1 ARMH4 C5orf34 SLX4 MOCS3 NRBP2
TSPAN9 ARHGEF40 ANAPC7 PRKRIP1 SCRN3 NR1H2 MATN3 GPR135 CPSF3 INPP5B OXA1L LOC440434 DDX19A ANKRD31 UBL7 CSNK2A2 CDK5RAP2 MED8 FOXG1 LOC283335 HMSD ZNF276 H2BC26 WDR38 FRZB
ZNF232 CDC123 METTL4 SYNJ1 CAPZA2 IFT56 NDUFAF8 FHIP1B TMEM170B ACADL DOCK4 ECI1 LOC283440 EEFSEC GALNS ATP8B3 TMX4 GSTCD CENPP OCRL ABCA5 RASL10B TMEM79 GRAMD1C LSS
ADPGK ZNF271P ELAVL2 ARMC6 FAM169A RDH13 LRRC36 RRP1B ORC1 TTC17 PIGM GBX1 SLC9A6 FTH1 AOX1 RIOX2 ZNF473CR PERP MYRIP ARHGAP22 KCNJ2 FAIM2 LRRC37A5P FGF8 C17orf100
C10orf71 BLMH ZNF148 RAB34 CFAP61 DCAF17 CNOT9 LOC400548 TTI2 PDSS2 WNT9B HECTD2 TSNAX LARS2 ZNF471 CARMIL2 LOC100129361 DOCK7 TSPAN2 LOC100289361 FAM3A ZNF132 MIR718 LINC03042 PCYOX1L
MNMIP1 GARRE1 CFAP206 PISD USP31 MCC PRIMPOL FNBP1L EPHA3 NUP35 RPRM FNDC4 MIR3921 KLF4 LIPT1 C1QTNF12 STX16-NPEPL1 STK33 ALG8 LINC00339 SNORD54 SLC22A11 MRPS16 PEX39 RPA1
ZNF441 CEP85L IRAG1 HNMT PIP4P2 SLC35G2 CENPL ENGASE SCLY PDHB SLF1 ODF2L FDXACB1 SPEF2 COX17 YAE1 RECQL5 MPC2 EXOSC6 KCNT1 MIR4707 ANKRD35 MANBA TTC29 CATIP
COX15 USP1 UBAC2 RAB11FIP2 PDCD5 GMPPA ATF2 JHY ISM2 F10 SLC35F2 IDH2 COL19A1 TAF12 SNORD28 MRNIP METTL24 EXOC1 ZNF239 HLCS ZNF678 MRPS9 HCAR1 PARD3B SDF4
ABHD16B SLC40A1 EDC3 MESTIT1 ATR SMYD4 ZNF511 BEX2 EMX1 ZSCAN2 B3GNT4 OBSL1 CEP170 ERGIC3 GALR1 P4HA1 ZC4H2 RND1 LOC100130872 ABCC1 NUP88 CDV3 LIPH DNAJB5 ALAS1
PEMT PCNX2 THYN1 SRFBP1 GAPVD1 PRAG1 EPO EPB41L4A BMPER LMBR1 SAMD8 IDNK SIGLEC6 HMMR UBAP1 SULT1A2 PHF24 MTERF1 NEK10 LINC00473 LZTR1 CMPK2 GPATCH2 KIF27 ZNF816
AKT1 EARS2 FLCN RELCH CHST3 DSCC1 PHLDA1 PPP4R3A PAPLN HOPX KAZN PHC1 ZNF669 RCOR3 PARP9 ZBTB7C OSBPL3 SUSD4 KMT5C SCD5 SNORA18 MIR4453 BST2 STK26 ZFYVE21
FUCA1 MRPS7 PRKACB WWP1 MAOB LIMK1 TRAIP CACTIN RALBP1 TTPA HOXD1 CPD ATP13A4 BANF1 COMMD7 MAN1A2 STMN1 ANAPC1 HPSE CCR1 ARL6 TXNDC12 MTRFR PSMB4 SPAG5
EIF2S3 TXNDC16 COMMD10 TRIM17 CNTROB CLIP1 LOC493754 NDUFV2 CHST7 SNORD37 MRPL16 GCDH C3orf80 RREB1 RCE1 SERTAD3 GALNT12 ZC2HC1C PGAM5 CAPRIN2 FOLR1 COMMD3 PRPF40B TMEM67 CCDC169-SOHLH2
FGFRL1 IRF6 LIMD2 ATPAF2 ZNF571 TEKT1 SKIC3 CEP152 TSLIG2 DCAF8 CD99L2 RIBC2 MB LOC648987 ACSL4 NENF TROAP C12orf56 DNAH1 LRGUK DNAH11 COL14A1 H2BC14 PLXDC1 PA2G4
TOP1MT CEP126 TAF2 CDK3 MICOS10 BTRC LRRC8C SRP72 JAZF1 SEPTIN3 ACOT7 WDR35 MGC15885 SPMIP4 KIF23 CFAP90 MEGF10 GOLGA8B NFE2 MFSD2B UBE2G2 CCDC175 AKIRIN2 TCIM NPTX2
BBS2 TMED6 IGFBP6 FRMD4B SAT2 DHX30 GAL PRMT1 GUF1 GPAM SPATA33 RPL26L1 ZNF622 ABCD4 SOX30 ATXN7L1 MGAT5B LENG8 USP24 PKHD1L1 B3GLCT RPF2 ISY1 LRAT RFESD
ST7L GPC5 CAP2 SLC37A2 PTPN18 PRKAR1B CALB2 SCGB3A1 BAIAP2L1 MINAR1 C5orf15 NUMA1 ECD TTI1 MRM2 PJVK TIPIN CCNA1 MYO5A IRAK1 MEF2B SPHK1 TMEM242 RPS23 GFPT2
HAP1 DXO PCDH7 KBTBD4 SNORD42A SNX31 RO60 KCNG1 RAB3A GIMAP7 LIN7A LOC100507250 MIR4309 LRRC15 NEK2 ARNT2 HAND1 KPNB1 HSD17B4 IFT70B CFAP276 GART SMIM29 LOC155060 FBP1
ALKBH3 ZCCHC8 BNIP3L GAL3ST4 NINL ERCC8 LGMN CEP57 SELENOS GJC2 CDO1 ZBTB40 NDUFB5 PEX1 EPB41L2 PDCD10 PRR7 AASDHPPT SETD6 SRP14 CACNA2D3 HBM GPR63 RPRD1B LOC100499489
UNC50 PDCL MAP1LC3B2 HS3ST2 PRKX PLEKHA1 NME9 GUCY1A1 IL21R IFT20 CRMA KCNJ16 GRIN3A HHIPL1 SEC14L5 MIR3688-2 ZSCAN31 MCM10 SPATS2 ZNF274 CA9 CCDC134 REX1BD BOLA3-DT RTL5
SLFNL1 FAM3C ZNF784 HTRA1 FGFBP1 HMGCL KIF20B VPS35 KANK1 RICTOR FBXL2 TTC28 DLG2 MAGEH1 MAU2 SH3BGR ETFDH THAP7-AS1 BSN SIRT2 MANBAL SLC17A5 HEY1 MISO1 ALK
ZNF613 NEIL3 ZNF10 ACRBP RPRD2 HPCAL4 DHX8 CHURC1-FNTB MED31 TFIP11 NARF C20orf202 BCKDHA RNF144B RNF39 PHKA2 GPN1 C22orf39 ELFN2 GTF2H3 EXOSC10 MIR132 PIR ENG FGF1
MSANTD4 ZNF433 CADM2 CNPY1 TATDN1 URB2 PRKCG KRABD3 PRRT3 FBXL12 LYZL6 HECA SLC66A1LP SNCB AATF CABCOCO1 C5orf52 CCNB2 TMCO1 NCSTN CC2D2A GTSF1L S100PBP PRKRA PATJ
RBBP7 CLSTN3 CFAP91 N4BP2 POLR1F STRN DAPP1 CNKSR3 MAL2 S100A5 PCLO PRR12 MIR623 RGS2 SIRAL1 ITIH1 ABL2 MRPS31 VASH1 NUFIP1 PIGF RAB23 PLEKHO2 AVPR2 ZNF25
FOXRED2 ELP1 IFT172 ASCC1 ELOF1 ATF6B BTBD19 KIF15 PRDM1 BMP7 FREM3 KDF1 RETNLB SMG7-AS1 H2BC8 ZMYND19 IARS1 ACSL6 YIPF2 FGF22 P4HA3 LOC100130950 COL24A1 PPP2R2C NDUFA9
POMT2 PDP1 STRA13 CTPS1 RAB4B ACADM LRRC40 DLEU7 ZNF23 GAREM1 RCHY1 ZSCAN32 STX2 TOB1 NID2 H3C11 ZNF646 INTS1 CAPN8 NWD2 EMX2OS HLF SEMA5B STAT5A PARS2
TRIM7 NET1 TMEM14B GIPC2 CDKL2 RNF180 NPC2 ZNF660 SPTBN5 UTP18 DSTYK PLS1 CDAN1 DEPDC1 ALG6 PKD1L3 ZNF836 LBP RPL39L ZFAND4 LOC643923 ZNF454 C9orf163 CYP3A43 LOC100499484
PRPS1 TANGO6 SMC1B DCBLD2 FAM181B PARP3 GATAD2B KCTD13 ATG2A CAMK4 EEF1AKMT3 LOC100506388 PACRGL WBP2NL CRACDL DARS2 CYP39A1 WSB2 PRLHR COL9A3 TMEM161B LINC00597 LINC00092 LSG1 NALF1
EMC4 TEX261 EPHX4 WDR27 RAB42 ERVK13-1 CFAP97 MTHFD1 B3GALNT1 CRKL ARL8A CCDC88A SKA2 STARD3 MIR451A ALKBH5 NCAM2 SNHG28 CLCA2 PAXBP1-AS1 CCDC137 CIMAP3 PPP1R1A CCDC124 ZNF43
SLC47A1 HNF1A-AS1 CRYZ ARK2C HDAC9 ERAL1 MAPK11 ARSK ZNF121 PDK1 BCAN NPM1 ERMAP LUZP6 GID8 BORA HMCES DLL3 SIPA1 ZNF670 OGFOD1 CCNA2 PLCB4 CHSY3 NHLRC2
CDC50B SH3RF3 C18ORF21 PGAP1 NXT1 ZNF696 ANKRD29 SIRT3 CCDC136 MGMT BMPR1B ZNF212 SLIRP PABIR2 MDGA2 LPIN2 MIR600 CERS5 RGS7 PIMREG POU4F2 PLPP4 SMARCC1 ST6GALNAC3 CASR
MUC17 KCNE2 NGEF GNPDA2 NDUFAF7 IL15 PRC1 ANKRD24 USP54 ZNF230 PPP2R5C RABL3 PPFIA3 TYMSOS ABT1 LOC100130992 PSMC2 PAICS PTCD2 DLAT STOX1 DCAF5 CEP135 ELOVL4 GABPB1-IT1
GALNT6 RFC5 DLGAP1 FAM171B BSN-DT TAF1A NTN3 MFSD1 THBS2 BRINP2 NAA50 PEX26 FOXRED1 DGKG RAPGEF4 OTUD1 CCDC157 SOX21 CILK1 KCNIP1 ACAD10 SCGB2A1 MICOS10-NBL1 CIMIP2C KYAT3
TATDN2 ATG12 PDCD2 TMEM208 CIBAR1-DT MAMLD1 RUNDC3B APLP2 CAPZA1 NT5C1A HIRA ZNF815P CITED4 GOT1 RUVBL1 KDM6B TRPV4 INTS4 MIGA2 MAK NIPBL SLAMF8 DNAJC30 HADH CDK1
PDE3A CCNE2 AMDHD1 SNX29 KIF4A NLRP1 MED10 ZNF74 ING4 AP4S1 ADRB1 TOP3B ZNF559 NMT2 ARG2 P2RX6 MCPH1 CLDN1 CNOT4 SLC5A8 PRSS35 NUDCD1 TRIM15 XK CADPS2
USP2 SOWAHB YEATS4 SLFN12 NRCAM HFM1 FREM2 SPATC1L STRAP CEP192 BUD13 IRX4 SNX19 LOC645434 SOX3 CHST6 SEC61A2 ZBTB17 PCNT EPG5 MIR23B THUMPD2 CDC20B URGCP ODR4
NDUFAF1 C10orf88 KLK10 MTRF1L MBD4 NRIP2 PAH GLIS3 LOC440600 PKD2L2 TMX2 RASAL1 DHX38 BCL2L14 NDUFS3 PHB1 C8orf44-SGK3 TOB2P1 URB1-DT LPGAT1 LOC100130238 NUDCD2 ARL16 KIF1B ZNF775
RBIS FAM241B COPE ILDR2 ST7-AS1 FAM86DP SLC25A19 VANGL2 GNPNAT1 CAAP1 LINC00313 LHCGR ZNF189 MIR4497 CCT6A2P PINK1 GNL3 PMEL SLC6A9 ZNF605 ECT2L GRPEL1 BBS5 PTPRZ1 PMS2P1
DDX54 TUBGCP3 KCNJ8 TMEM128 C1orf50 SPPL2A F5 LRRC8E PIGB TRMO NBAS MOB1B MVB12A SERTAD4-AS1 SPATA7 KCNS2 TRMT6 CIMIP6 BLM TCEANC MIR126 RIMS4 MFSD8 HTR3A PCOTH
TTBK2 ERO1B STX4 PDE8B TRAK1 SNORA70 ZBTB18 TMEM198B RBL1 POMP ATP13A2 ZFP41 E2F7 OSBPL9 MTHFD1L CLCN3 ARMC3 RBP7 ITGA4 RPL7L1 IRAK4 ZNF248 MYL6B LRRC49 NOTUM
EIF3F TAF5L ADGRF3 LOC730102 TREH MYRF CYP4V2 LRRC58 PRORSD1P IL6ST LRFN5 DNAAF8 MOGAT3 PID1 FIRRM UCHL3 SCAMP1 GLA AK5 USP5 BIRC2 CTDSPL2 ANKRD18DP EEF1DP3 IRAG1-AS1

Gene set: H3K4me1_Colonic Mucosa
